# hereditary spastic paraplegia 90B

Organism: Danio rerio
Source: Alliance of Genome Resources disease annotations
Evidence codes: IEA electronic annotation

A hereditary spastic paraplegia characterized by motor impairment and progressive lower limb spasticity that has material basis in homozygous mutation in the SPTSSA gene on chromosome 14q13.1.

Associated genes (1):
- sptssa (serine palmitoyltransferase, small subunit A): implicated via orthology, IEA based on SPTSSA (Hsa)

Identifier: DOID:0070460
Synonyms: spastic paraplegia 90B, autosomal recessive; SPG90B
Parent terms: is a autosomal dominant disease; is a autosomal recessive disease; is a hereditary spastic paraplegia
